Organism: Dictyostelium discoideum
Source: Gene Ontology annotations
Aspect: biological process
Evidence codes: IMP mutant phenotype

Genes annotated directly (2):
- dscA-1 (discoidin I, A chain): involved in, IMP PMID:36165849
- dscA-2 (discoidin I, A chain): involved in, IMP PMID:36165849

GO term: regulation of protein complex stability
Any process that affects the structure and integrity of a protein complex by altering the likelihood of its assembly or disassembly.
Identifier: GO:0061635
Parent terms: is a regulation of biological quality
